NAC13 binding targets
Arabidopsis thaliana, Plant Cistrome DAP-seq (O'Malley et al. 2016)

Family: NAC
Product: NAC domain protein 13
GEO sample: GSM1925538
Assay: DAP-seq on PCR-amplified, unmethylated leaf genomic DNA
Peaks: 608
Target rule: peak summit from 1,000 bp upstream to 200 bp downstream of the gene start

Genes with a peak near their start (128):
AGL103, APX3, AT1G01390, AT1G03660, AT1G11684, AT1G20520, AT1G26410, AT1G28000, AT1G29770, AT1G35330, AT1G46912, AT1G48400, AT1G49110, AT1G49870, AT1G57565, AT1G58602, AT1G62150, AT1G62160, AT1G62320, AT1G65150, AT1G65170, AT1G69790, AT1G69860, AT1G80230, AT2G01010,
AT2G01020, AT2G01021, AT2G01023, AT2G01240, AT2G03565, AT2G04050, AT2G05420, AT2G07687, AT2G07981, AT2G08986, AT2G16586, AT2G18190, AT2G18193, AT2G20720, AT2G21640, AT2G23400, AT2G26450, AT2G27505, AT2G29360, AT2G30942, AT2G31862, AT2G34380, AT3G02100, AT3G11770, AT3G13882,
AT3G15290, AT3G19790, AT3G27865, AT3G28510, AT3G30705, AT3G43850, AT3G46260, AT3G46901, AT3G52330, AT3G53040, AT3G60410, AT4G03630, AT4G04690, AT4G05380, AT4G08895, AT4G11380, AT4G12731, AT4G12735, AT4G13100, AT4G21260, AT4G23510, AT4G24170, AT4G28460, AT4G30872, AT4G36580,
AT4G37030, AT5G07090, AT5G09570, AT5G10340, AT5G12100, AT5G14990, AT5G18850, AT5G22680, AT5G24040, AT5G25430, AT5G26114, AT5G33370, AT5G40690, AT5G41765, AT5G48710, AT5G51360, AT5G52270, AT5G52780, AT5G53680, AT5G54100, AT5G54130, AT5G54450, AT5G55150, AT5G56350, AT5G67540,
CAP1, CKS, CYP71B38, CYP72A15, EDA36, emb2731, FKBP13, G18F, G3Pp2, GNA1, HDA2, HT1, LAC17, MAP2B, MAP65-2, MOL1, NDB3, OFP17, PERK5, PTAC16, RCD1, SCRL23, SK21, SmD3, SPP2,
STP6, U6-29, UGT73C6
